Organism: Macaca mulatta
Source: Gene Ontology annotations
Aspect: molecular function
Evidence codes: IBA biological aspect of ancestor; IEA electronic annotation

Genes annotated directly (2):
- CALCA: enables, IBA; IEA
- CALCB: enables, IBA

GO term: calcitonin receptor binding
Binding to a calcitonin receptor.
Identifier: GO:0031716
Parent terms: is a G protein-coupled receptor binding
